GO term: regulation of osteoblast proliferation
Species: Sus scrofa
Database: Gene Ontology annotations
Description: Any process that modulates the frequency, rate or extent of osteoblast proliferation.
Identifier: GO:0033688
Parent terms: is a regulation of cell population proliferation
Regulates: regulates osteoblast proliferation
Child terms with annotated genes: negative regulation of osteoblast proliferation (7); positive regulation of osteoblast proliferation (7)
Aspect: biological process
Evidence codes: IEA electronic annotation; ISS sequence or structural similarity

Genes annotated directly (1):
- RHOA (ras homolog family member A): involved in, ISS; IEA

Further genes annotated to more specific terms (14):
ATRAID, BMP2, CCN1, GDPD2, GREM1, HPSE, I3L7W9, ITGAV, ITGB3, LTF, MN1, NELL1, PLXNB1, SFRP1
